Organism: Homo sapiens
Source: miEAA, miRPathDB Reactome mature

microRNAs (36):
- hsa-miR-6766-5p
- hsa-miR-4758-5p
- hsa-miR-3940-5p
- hsa-miR-138-5p
- hsa-miR-6839-3p
- hsa-miR-4766-5p
- hsa-miR-100-5p
- hsa-miR-31-5p
- hsa-miR-98-5p
- hsa-miR-6759-5p
- hsa-miR-146a-3p
- hsa-miR-1276
- hsa-miR-1238-5p
- hsa-miR-629-5p
- hsa-miR-6793-5p
- hsa-miR-425-3p
- hsa-miR-8057
- hsa-miR-3935
- hsa-miR-5693
- hsa-miR-6822-3p
- hsa-miR-34a-5p
- hsa-miR-4483
- hsa-miR-6748-5p
- hsa-miR-6756-5p
- hsa-miR-760
- hsa-miR-92b-5p
- hsa-miR-615-3p
- hsa-miR-1293
- hsa-miR-652-3p
- hsa-miR-6802-5p
- hsa-miR-1287-5p
- hsa-miR-363-5p
- hsa-miR-4507
- hsa-miR-296-3p
- hsa-miR-6745
- hsa-miR-5004-3p

microRNA set: Activated PKN1 stimulates transcription of AR (androgen receptor) regulated genes KLK2 and KLK3
